# avoids bacterial lawn WBPhenotype:0000402

Organism: Caenorhabditis elegans
Source: WormEnrichr library RNAi Phenotypes WormBase 2018
Set type: genes associated with a phenotype

Genes (483):
acs-1, act-1, act-2, act-3, act-4, act-5, adk-1, adt-2, aex-5, aka-1, alg-1, alh-4, ant-1.1, ant-1.3, ant-1.4, apm-1, asb-1, asg-1, asg-2, atad-3, atgl-1, atp-1, atp-2, atp-3, atp-4,
atp-5, B0250.7, B0496.1, B0496.2, bah-2, bed-3, ben-1, C01B10.11, C02B4.3, C27A2.12, C30F12.2, C31H5.6, C42C1.3, C46G7.1, C47E8.11, C53H9.2, cab-1, cacn-1, car-1, cars-1, cas-2, cbp-1, cbp-2, cbp-3, ccdc-47,
cct-1, cct-2, cct-4, cct-7, cct-8, cdc-48.1, ceh-27, chil-11, cmd-1, col-101, cox-4, cox-5A, cox-5B, cox-6B, cox-6C, cox-7C, crh-1, cts-1, cyc-1, cyc-2.1, dars-1, dhc-1, dhcr-7, dld-1, dlst-1,
dnc-1, dre-1, drl-1, dve-1, dyci-1, ears-1, eat-6, eef-2, egg-3, egl-45, egl-8, eif-1.A, eif-2gamma, eif-3.B, eif-3.F, eif-4A3, elo-3, elo-5, elt-2, emb-5, eme-1, epg-3, eps-8, ept-1, F21H12.3,
F23H11.5, F26A3.5, F32D8.13, F32H2.6, F33D11.10, F36A2.7, F49D11.2, F54B11.8, F57B9.3, F58F12.1, fah-1, fars-1, fars-3, fat-6, fat-7, fbn-1, figl-1, flr-1, ftt-2, gars-1, gas-1, gdh-1, gfm-1, gld-1, gld-2,
glp-4, gmn-1, gna-2, gpb-1, gsp-2, gspd-1, H41C03.1, hach-1, hars-1, his-11, his-13, his-15, his-17, his-18, his-19, his-2, his-20, his-21, his-22, his-25, his-27, his-29, his-3, his-32, his-34,
his-39, his-4, his-40, his-42, his-43, his-44, his-45, his-48, his-49, his-51, his-52, his-53, his-54, his-55, his-58, his-59, his-6, his-61, his-62, his-63, his-66, his-68, his-7, his-72, his-73,
his-8, his-9, hmgs-1, hpo-18, hrpa-1, hrpu-1, hsp-1, hsp-3, hsp-4, hsp-6, hsp-60, hsp-90, hxk-1, iars-1, icd-2, idha-1, iff-2, ifo-1, ima-3, imb-3, inf-1, ins-17, ints-2, ints-3, itr-1,
K07A12.5, K08D12.3, K12H4.5, kars-1, kle-2, let-607, let-630, let-70, let-754, let-767, let-858, lias-1, lin-41, lips-11, lips-12, lips-13, lpd-5, lsm-7, lurp-1, maph-1.1, mcm-2, mdt-6, mec-12, mec-7, mfsd-6,
mlt-11, mlt-8, mrpl-10, mrps-22, mrps-27, mrps-30, myrf-1, nbs-1, ndua-13, ndua-5, ndub-10, ndub-2, ndub-6, ndub-8, nduc-2, nduf-2.2, nduf-6, nduf-7, nduf-9, ndus-8, nfs-1, nhr-23, nhr-25, nhr-61, nhr-67,
nhx-2, nlp-40, nog-1, npp-8, npr-23, nsf-1, nssp-7, nuo-1, nuo-3, nuo-4, ogdh-1, osm-11, pab-1, pal-1, pan-1, pars-1, pas-1, pas-4, pas-5, pas-6, pas-7, pbo-1, pbs-1, pbs-2, pbs-3,
pbs-4, pbs-6, pbs-7, pcyt-1, pdha-1, pept-1, pfs-2, phb-2, phkg-1, pho-1, pie-1, pifk-1A, pign-1, pmt-1, pod-2, pole-1, ppw-1, prp-21, prp-8, ptc-1, ptc-2, ptc-3, pyk-1, pyp-1, qars-1,
qua-1, R13A1.3, R53.4, rab-10, ran-4, rars-1, rfgp-1, ril-1, rnp-4, rnp-7, rpb-2, rpb-7, rpc-2, rpl-10a, rpl-10L, rpl-11.1, rpl-11.2, rpl-13A, rpl-14, rpl-17, rpl-18, rpl-18A, rpl-21, rpl-22, rpl-23,
rpl-24, rpl-27, rpl-3, rpl-30, rpl-31, rpl-32, rpl-34, rpl-35, rpl-36, rpl-36A, rpl-37.1, rpl-37.2, rpl-5, rpl-6, rpl-7, rpl-7A, rpl-8, rpl-9, rplp-0, rpn-1, rpn-11, rpn-2, rpn-3, rpn-6.1, rpn-7,
rpn-8, rps-12, rps-13, rps-14, rps-15A, rps-17, rps-20, rps-21, rps-24, rps-26, rps-27, rps-27A, rps-28, rps-29, rps-3, rps-3A, rps-5, rps-6, rps-8, rpsa-1, rpt-1, rpt-2, rpt-3, rpt-4, rpt-5,
sago-2, sams-1, sams-5, sbp-1, sca-1, scpl-4, sdha-2, sdhb-1, sec-11, sec-12, sec-24.1, sec-24.2, sec-61.G, sel-8, set-33, sftb-1, sftb-2, sftd-3, slc-25A37, smgl-1, snr-1, snr-2, snr-3, snr-4, snr-6,
snr-7, snrp-200, snt-5, spg-7, spk-1, spt-16, spt-5, sptl-1, sqst-5, such-1, sup-17, syf-1, syf-2, syx-5, T02H6.11, T07A9.14, T08B1.1, T10B5.4, T25B9.9, tads-1, taf-5, tag-297, tars-1, tba-1, tba-2,
tba-4, tbb-1, tbb-2, tes-1, timm-17B.1, timm-17B.2, timm-23, tin-44, tkt-1, tomm-40, tra-1, uaf-1, uaf-2, uba-1, ubc-6, ucr-1, ufd-1, unc-32, unc-60, vha-1, vha-11, vha-12, vha-15, vha-17, vha-19,
vha-2, vha-3, vha-6, vha-8, vha-9, vhp-1, vit-3, vit-4, vit-5, vps-20, vps-32.1, W03G11.3, wars-1, xpo-2, Y18H1A.4, Y23H5A.8, Y39B6A.42, Y54H5A.2, Y57E12AL.6, Y57G11C.1147, Y65B4A.2, Y65B4A.4, Y65B4A.7, Y66A7A.4, Y71F9AL.12,
Y71F9AL.8, Y71H2AL.2, Y71H2AM.20, Y73B3A.18, Y75B8A.33, yars-2, ZK546.2, zmp-2
